# West Nile virus H442 non-structural protein 3

Organism: Homo sapiens
Source: Enrichr library Virus-Host PPI P-HIPSTer 2020
Set type: human proteins that interact, or are predicted to interact, with a virus or viral protein
Resource: http://phipster.org/

Genes (43):
AMBP AP2A1 APLP2 APP ARRB2 ATM BRCA1 COL28A1 COL6A3 COL7A1 CSNK2A1 DDX3X ELAVL1 EP300 EPPIN FN1 GRB2 PAPLN RAD23B SFN SPINT1 SPINT2 SPINT3 SPINT4 SQSTM1
SRC STAT1 STAT3 SUMO2 TFPI TFPI2 UBC UBD VCP WFDC8 WFIKKN1 WFIKKN2 YWHAB YWHAE YWHAG YWHAH YWHAQ YWHAZ
